Organism: Mus musculus
Source: Mouse Genome Informatics, Mammalian Phenotype annotations of single-gene genotypes

Genes whose perturbation gives this phenotype (7):
- Col2a1 (collagen, type II, alpha 1): Col2a1<Lpk>/Col2a1<+> PMID:22028304
- Cpap (centrosome assembly and centriole elongation protein): Cpap<tm1a(EUCOMM)Wtsi>/Cpap<tm1a(EUCOMM)Wtsi> PMID:23166506
- Fgfr3 (fibroblast growth factor receptor 3): Fgfr3<tm1Llm>/Fgfr3<+> PMID:23200862
- Pbxip1 (pre B cell leukemia transcription factor interacting protein 1): Pbxip1<em1Smoc>/Pbxip1<em1Smoc> PMID:30659184
- Poc1a (POC1 centriolar protein A): Poc1a<cha>/Poc1a<cha> PMID:15177549
- Ror2 (receptor tyrosine kinase-like orphan receptor 2): Ror2<tm1Gdy>/Ror2<tm1Gdy> PMID:10700181
- Usp14 (ubiquitin specific peptidase 14): Usp14<ax-J>/Usp14<ax-J> PMID:5855800

Phenotype: short lumbar vertebrae
reduced length of any or all of the six bony segments of the spine located anterior to the sacral vertebrae and posterior to the thoracic vertebrae
Identifier: MP:0004708
Synonyms: decreased lumbar vertebra length; reduced lumbar vertebra length
Parent terms: is a abnormal lumbar vertebrae morphology
